PMC4196925-pone.0109760.s005.xlsx-Supp Table 1 Genes In Immune mo-EOMES Mod EOMES
Homo sapiens, Enrichr library Rummagene transcription factors

Study: PMC4196925
Set type: gene sets mined from supplementary tables of open-access papers
Resource: https://rummagene.com/

Genes (83):
- ABCB1 (ATP binding cassette subfamily B member 1)
- ACOT7 (acyl-CoA thioesterase 7)
- ADA (adenosine deaminase)
- ATP1A3 (ATPase Na+/K+ transporting subunit alpha 3)
- BAHD1 (bromo adjacent homology domain containing 1)
- BFSP1 (beaded filament structural protein 1)
- CCL5 (C-C motif chemokine ligand 5)
- CD7 (CD7 molecule)
- CHPF (chondroitin polymerizing factor)
- CHST12 (carbohydrate sulfotransferase 12)
- CLDND2 (claudin domain containing 2)
- CMC1 (C-X9-C motif containing 1)
- DCLRE1A (DNA cross-link repair 1A)
- DENND2D (DENN domain containing 2D)
- DLG3 (discs large MAGUK scaffold protein 3)
- ENPP5 (ectonucleotide pyrophosphatase/phosphodiesterase family member 5)
- EOMES (eomesodermin)
- F2R (coagulation factor II thrombin receptor)
- FASLG (Fas ligand)
- FCRL6 (Fc receptor like 6)
- GFI1 (growth factor independent 1 transcriptional repressor)
- GPR68 (G protein-coupled receptor 68)
- GZMA (granzyme A)
- GZMB (granzyme B)
- GZMH (granzyme H)
- GZMM (granzyme M)
- HENMT1 (HEN methyltransferase 1)
- HOPX (HOP homeobox)
- HOXB4 (homeobox B4)
- ITPRIPL1 (ITPRIP like 1)
- KANSL3 (KAT8 regulatory NSL complex subunit 3)
- KIFAP3 (kinesin associated protein 3)
- KLRB1 (killer cell lectin like receptor B1)
- KLRD1 (killer cell lectin like receptor D1)
- KLRG1 (killer cell lectin like receptor G1)
- MANF (mesencephalic astrocyte derived neurotrophic factor)
- MATK (megakaryocyte-associated tyrosine kinase)
- MNDA (myeloid cell nuclear differentiation antigen)
- MRPL10 (mitochondrial ribosomal protein L10)
- MSMO1 (methylsterol monooxygenase 1)
- MYBL1 (MYB proto-oncogene like 1)
- NCALD (neurocalcin delta)
- NCR3 (natural cytotoxicity triggering receptor 3)
- NKG7 (natural killer cell granule protein 7)
- NPC1 (NPC intracellular cholesterol transporter 1)
- NPRL2 (NPR2 like, GATOR1 complex subunit)
- PAFAH2 (platelet activating factor acetylhydrolase 2)
- PAXX (PAXX non-homologous end joining factor)
- PCNA (proliferating cell nuclear antigen)
- PDZD4 (PDZ domain containing 4)
- PHAX (phosphorylated adaptor for RNA export)
- PIP4K2A (phosphatidylinositol-5-phosphate 4-kinase type 2 alpha)
- PLEKHF1 (pleckstrin homology and FYVE domain containing 1)
- PPP2R2B (protein phosphatase 2 regulatory subunit Bbeta)
- PRR5 (proline rich 5)
- PRR5L (proline rich 5 like)
- PTPN4 (protein tyrosine phosphatase non-receptor type 4)
- PTPN7 (protein tyrosine phosphatase non-receptor type 7)
- PYHIN1 (pyrin and HIN domain family member 1)
- RAB27B (RAB27B, member RAS oncogene family)
- RAB29 (RAB29, member RAS oncogene family)
- RASAL3 (RAS protein activator like 3)
- RGS9 (regulator of G protein signaling 9)
- RHOF (ras homolog family member F, filopodia associated)
- RTN4R (reticulon 4 receptor)
- SAMD3 (sterile alpha motif domain containing 3)
- SBK1 (SH3 domain binding kinase 1)
- SH2D1A (SH2 domain containing 1A)
- SLA2 (Src like adaptor 2)
- SLAMF7 (SLAM family member 7)
- SLC4A4 (solute carrier family 4 member 4)
- SOX13 (SRY-box transcription factor 13)
- SPN (sialophorin)
- SSX2IP (SSX family member 2 interacting protein)
- STAT4 (signal transducer and activator of transcription 4)
- STK39 (serine/threonine kinase 39)
- SYT11 (synaptotagmin 11)
- SYTL2 (synaptotagmin like 2)
- TBX21 (T-box transcription factor 21)
- TIGIT (T cell immunoreceptor with Ig and ITIM domains)
- TMEM181 (transmembrane protein 181)
- TSC22D1 (TSC22 domain family member 1)
- TTC22 (tetratricopeptide repeat domain 22)
